ISOVELLERAL
Homo sapiens, Probes & Drugs

Targets (21):
- ALDH1A1 (aldehyde dehydrogenase 1 family member A1): biochemical pActivity 4.45
- ATM (ATM serine/threonine kinase): biochemical pActivity 5.45
- BLM (BLM RecQ like helicase): biochemical pActivity 4.4
- CIT2: biochemical pActivity 5.85
- DDIT3 (DNA damage inducible transcript 3): biochemical pActivity 6.07
- FFP: biochemical pActivity 4.5
- HSF1 (heat shock transcription factor 1): cellular pActivity 5.52
- HTT (huntingtin): biochemical pActivity 5.05
- LMNA (lamin A/C): biochemical pActivity 4.45
- MAPK1 (mitogen-activated protein kinase 1): biochemical pActivity 5.0
- MAPT (microtubule associated protein tau): biochemical pActivity 4.95
- MEP2: biochemical pActivity 5.9
- NPSR1 (neuropeptide S receptor 1): biochemical pActivity 4.9
- POLB (DNA polymerase beta): biochemical pActivity 4.7
- RORC (RAR related orphan receptor C): biochemical pActivity 5.9
- RPL19A: biochemical pActivity 5.44
- S1PR1 (sphingosine-1-phosphate receptor 1): biochemical pActivity 5.3
- S1PR4 (sphingosine-1-phosphate receptor 4): cellular pActivity 6.6
- TGR: biochemical pActivity 4.3
- TRPA1 (transient receptor potential cation channel subfamily A member 1): activator; biochemical pActivity 6.3; cellular pActivity 6.23
- XBP1 (X-box binding protein 1): biochemical pActivity 5.63
